Organism: Schizosaccharomyces pombe
Source: Gene Ontology annotations
Aspect: biological process
Evidence codes: IC inferred by curator; IMP mutant phenotype

Genes annotated directly (2):
- trm1 (tRNA (guanine-N2)-dimethyltransferase Trm1): involved in, IMP PMID:10611485
- trm11 (tRNA (guanine-N2-)-methyltransferase catalytic subunit Trm11): involved in, IC

GO term: tRNA N2-guanine methylation
The process whereby a guanine in a tRNA is methylated at the N2 position of guanine.
Identifier: GO:0002940
Parent terms: is a tRNA methylation
